# Horizontal ribs

Organism: Homo sapiens
Source: Human Phenotype Ontology gene annotations

A horizontal (flat) conformation of the ribs, the long curved bones that form the rib cage and normally progressively oblique (slanted) from ribs 1 through 9, then less slanted through rib 12.

Genes with this phenotype in their diseases (17):
- ABCD4 (ATP binding cassette subfamily D member 4): methylmalonic acidemia with homocystinuria, type cblJ (OMIM:614857, 1/3)
- CCDC8 (coiled-coil domain containing 8 subunit of 3M complex): 3M syndrome (ORPHA:2616, frequent)
- CEP120 (centrosomal protein 120): short-rib thoracic dysplasia 13 with or without polydactyly (OMIM:616300, 2/2)
- COL2A1 (collagen type II alpha 1 chain): achondrogenesis type II (OMIM:200610)
- CUL7 (cullin 7): 3M syndrome (ORPHA:2616, frequent)
- DYNC2H1 (dynein cytoplasmic 2 heavy chain 1): asphyxiating thoracic dystrophy 3 (OMIM:613091, occasional)
- DYNC2I2 (dynein 2 intermediate chain 2): short-rib thoracic dysplasia 11 with or without polydactyly (OMIM:615633)
- DYNC2LI1 (dynein cytoplasmic 2 light intermediate chain 1): short-rib thoracic dysplasia 15 with polydactyly (OMIM:617088, 3/3)
- DYNLT2B (dynein light chain Tctex-type 2B): short-rib thoracic dysplasia 17 with or without polydactyly (OMIM:617405, 5/7)
- EVC (EvC ciliary complex subunit 1): Ellis-van Creveld syndrome (OMIM:225500)
- EVC2 (EvC ciliary complex subunit 2): Ellis-van Creveld syndrome (OMIM:225500)
- IFT81 (intraflagellar transport 81): short-rib thoracic dysplasia 19 with or without polydactyly (OMIM:617895)
- INTU (inturned planar cell polarity protein): short-rib thoracic dysplasia 20 with polydactyly (OMIM:617925)
- LBR (lamin B receptor): regressive spondylometaphyseal dysplasia (OMIM:618019, 2/2)
- NEK1 (NIMA related kinase 1): short-rib thoracic dysplasia 6 with or without polydactyly (OMIM:263520)
- OBSL1 (obscurin like cytoskeletal adaptor 1): 3M syndrome (ORPHA:2616, frequent)
- WDR35 (WD repeat domain 35): cranioectodermal dysplasia 2 (OMIM:613610)

Identifier: HP:0000888
Parent terms: is a Abnormal rib morphology
